Organism: Rattus norvegicus
Source: Gene Ontology annotations
Aspect: biological process
Evidence codes: ISO sequence orthology

Genes annotated directly (1):
- Aspm (assembly factor for spindle microtubules): acts upstream of or within, ISO

GO term: negative regulation of asymmetric cell division
Any process that stops, prevents, or reduces the frequency, rate or extent of asymmetric cell division.
Identifier: GO:0045769
Synonyms: down regulation of asymmetric cell division; down-regulation of asymmetric cell division; downregulation of asymmetric cell division
Parent terms: is a regulation of asymmetric cell division; is a negative regulation of cell division
Regulates: negatively regulates asymmetric cell division
